Organism: Homo sapiens
Source: Orphanet rare diseases and associated genes

Associated genes (1):
- LAMB1 (laminin subunit beta 1): disease-causing germline mutation(s), PMID:37063705

Disease: Episodic memory defect leukoencephalopathy
Identifier: ORPHA:662229
Parent terms: is a Leukodystrophy
